# intermediate part of the arcuate nucleus

Organism: Mus musculus
Source: Enrichr library Allen Brain Atlas
Set type: genes expressed above or below the brain average in a brain structure
Resource: http://www.brain-map.org/

Up-regulated or higher (301):
Abca13 Accs Acer3 Adam29 Adamts1 Adat2 Adcy5 Adcy6 Adi1 Ager Agrp Aimp2 Alpk1 APOBEC3B Aqp5 Arhgap36 Arl6 Arpc1b Art5 Asb4 Asb6 Bnc1 Atf7 Atoh1 Baz2b
Bcl3 Birc3 Birc5 Brd8 Bsx C11ORF91 C14ORF180 C19ORF43 C19ORF47 C1qb C2ORF68 C4ORF51 C8ORF37 Calr3 Cartpt Cbx5 Ccdc15 Ccnb1 Cd4 Cd63 Cd9 Cdc25c Cdk20 Cfd Cga
Chd2 Cited1 Clcc1 Clec12a Cnih3 Cnn2 Col4a3 Col5a2 Col6a2 Crabp1 Crip1 Cst11 Csta1 Cul7 Cyp26a1 CYP4F22 Dapl1 Derl2 Dio2 Dkk1 Dlx1 Dlx2 Dmwd Dnajb12 Dock7
Dpm3 Duoxa1 Dync2i1 Ebf2 Efhd1 Efna5 Egf Enkur Epcam Ephb4 Eppin Epyc Esr1 Esyt3 Etv4 Exosc10 F8 Fads1 Fbxo8 Fcer1g Fcgr2b Frg1 Frzb Fscn2 Fzd5
Fzd8 G3bp1 Gabrq Galm Gatc Gc Gca Gdpd2 Gdpd3 Ggcx Ghrhr Golph3l Gpc3 Gpc4 Gpr101 Gpr35 Gpr85 Gpx3 Grin2d Gucy2c Hacd4 Ppox Hes7 Hook3 Hoxd10
Hsd17b6 Hyal4 Igsf1 Il13ra1 Il17b Il17rc Il17re Ints8 Irx4 Isl1 Islr Itgam Itln1 Kcna5 Kcne4 Kctd14 Kiss1 Krt17 Lad1 Lca5l Lox Lrp5 Lrrc18 Lrtm1 Ly6d
Lypd3 Lztfl1 Mael Mafk Magel2 Mall Me2 Meox2 Miox Mkln1 Mlc1 Mmaa Mmp15 Mrgprd Mrgprx2 Msi1 Msto1 Mtm1 Mtrf1l Mycbpap Myom3 NAT6 Ncoa4 Nipal2 Nipsnap3a
Nkain4 Nmu Npy Nr5a1 Nt5dc2 Nudcd2 Nup210 Nxn Odad1 Opn1mw Opn4 Or4n5 Otp P3h1 Parp10 Parp12 Parp4 Pcdhb14 Pcsk1n Pdgfc Pdgfd Pdia3 Pdik1l Pdilt Pgr
Plac1 Plac8l1 Plagl1 Plcd1 Plxnb2 Plxnc1 Pold2 Polq Pomc Popdc1 Pou2af1 Prelp Pts Rabl2 Rfx7 Rhbdd2 Rhebl1 Rin2 Ripk3 Rnase9 Rnf139 Rnh1 Rpgr Rpl19 Rpl37a
Rps10 Rps12 Rps6ka6 Ryr3 S100a6 Sap18 Scarf1 Scnn1a Scnn1g Sdc2 Sdc4 Sec61b SERPINA3 Sft2d2 Sfxn1 Sgpp1 Shroom1 Slc22a13 Slc25a32 Slc33a2 Slc5a11 Slc67a1 Slc68a1 Slc6a6 Slit2
Smc1b Snx9 Sox11 Spef2 Spink5 Sptlc3 Ssbp4 Sst Stat1 Stat3 Stx3 Sytl4 Taf9b Tapbpl TAS2R40 Terf1 Tex9 Thap1 Thsd1 Timp3 Tle2 Tmem176a Tmem176b Tmem185b Tmem209
Tmlhe Tnrc6a Traf5 Trim28 Trp53rkb Ttc4 Ttll9 Txndc11 Ubash3a Ufsp1 Upk1b Utf1 Vil1 Vma22 Washc4 Wdr81 Xbp1 Zbp1 Zfp128 Zfp410 Zfp551 Zfp580 Zfyve19 Zhx3 ZNF205
Zpbp

Down-regulated or lower (300):
Abcf2, Abi1, Aco2, Acsl3, Acta2, Actr8, Adgrg1, Ak1, Akt3, Anapc11, Angptl1, Angptl6, Ank, Asap2, Atl3, Atp2b2, Atp5f1d, Atp5mg, Bltp3b, Borcs8, Bpgm, Btf3l4, C14ORF166, C14ORF2, C14ORF93,
C15ORF59, C15ORF61, C17ORF62, C17ORF75, C17ORF99, C1ORF131, C6ORF163, C7ORF43, Cadm3, Cadm4, Cadps, Carf, Ccdc124, Ccdc85b, Ccdc87, Ccdc92, Ccnt2, Cd207, Cdc50b, Cdk8, Clip1, Clmn, Clpp, Cltc, Cnnm2,
Cntnap1, Coro6, Cpa2, Cplx1, Cttnbp2nl, Cul3, Dazap2, Ddx52, Diras2, Dnaja2, Dnm1l, Dnttip2, Drd3, Dusp23, Dync1h1, Dync2li1, Efhd2, Eid2, Eif2ak1, Elavl3, Eogt, Epas1, Epha5, Eprs1, Ercc1,
Esf1, Ezh2, Fabp2, Fam124b, Fam131b, Fam135a, Fanca, Fbh1, Fbxl20, Fgd1, Flvcr2, Flywch1, Fmr1, Fn3k, Fndc5, Foxd2, Frs2, Fxr1, Galnt6, Gcnt3, Gdap2, Golga1, Gpatch1, Gpx4, Gsn,
Gtpbp3, Haao, Hagh, Haus5, Herpud1, Hps3, Hs6st1, Hspd1, Ifna4, Ift70b, Igdcc3, Il23r, Il9r, Inpp5j, Insr, Ints12, Irak3, Kcna1, Kcnab3, Kcnj12, Kcnk6, Kcnq2, Klf13, Klhl11, Klhl38,
Klrd1, Klrg1, Kmt5a, Krt12, Krt16, Krt32, Letm1, Lgsn, LOC100129520, Lpin3, Lynx1, Map1lc3b, Marchf5, Mark2, Lpcat4, Mcat, Med28, Mgst3, Mindy3, Mrpl17, Mrpl21, Mrpl30, Mrpl58, Mrs2, Mrtfb,
Naa50, Nap1l5, Napb, Ndor1, Ndufa10, Ndufa9, Nefh, Nek6, Neu1, Nfe2l1, Nhej1, Nipa1, Nrip3, Opa1, Or13d1, Osgin2, P2ry13, Paqr4, Pard6a, Pex5l, Phf10, Pias4, Piga, Pigq, Pitx1,
Pld4, Plekhh1, Plp1, Pnkd, Polr3g, Popdc3, Porcn, Pphln1, Ppib, Ppp1r1b, Ppp2r3a, Ppp2r3c, Ppp2r5e, Ppp6r3, Pptc7, Praf2, Prdx5, Mbp, Prkdc, Psmc1, Purg, Pygb, Rad1, Rad23a, Rad51c,
Rap1gap, Rapgef3, Rassf3, Rbm15b, Rbm3, Rims1, Ripor1, Rmi1, Rnf122, Rpgrip1, Rrp1b, Sack1d, Scn1a, Sec11c, Septin4, Sgk2, Shroom2, Slc12a5, Slc39a4, Slc44a1, Slc6a17, Smarca5, Snap25, Snx27, Snx7,
Spag4, Sparcl1, Spata6, Spin1, Srm, St13, St6galnac3, Stam, Star, Sult4a1, Surf2, Taok3, Tatdn1, Tbc1d5, Tbl1xr1, Tfam, Thy1, Tln2, Tmed7, Tmem126b, Tmem127, Tmem14a, Tmem151a, Tmem177, Tmem25,
Tmem26, Tmem41a, Tmem98, Tmprss5, Tmtc2, Tnks, Tpi1, Tpmt, Tpr, Trappc3, Trappc8, Treml2, Trim37, Trim59, Trnp1, Tshz1, Tsks, Ttll7, Tulp1, Txndc8, Ubash3b, Ube2g1, Ube2j1, Ugcg, Ugt1a1,
Unkl, Ush2a, Usp31, Vapa, Virma, Vldlr, Vwc2l, Wdr11, Wdr7, Wscd1, Xrn2, Ybx2, Ythdc2, Ywhag, Ywhah, Ywhaq, Ywhaz, Zbtb42, Zcwpw2, Zdhhc9, Zfp830, Zmat4, ZNF707, Zswim2, Zwilch
